Organism: Drosophila melanogaster
Source: GTRD 18.06
Method: at least one ChIP-seq meta-cluster of the factor in the promoter, -1000 to +100 bp from the transcription start site

Bound genes (1555):
tRNA:His-GTG-1-3, Ucp4A, RhoGAP16F, CG13018, mir-8, Alh, CG43346, scaRNA:MeU1b-A234, CG7988, Root, Pyroxd1, stet, CstF64, snoRNA:Me28S-G3255a, Dgp-1, Jwa, Pex16, CG14711, CG7071, Sodh2, Pdss2, cm, Tcs5, CG5281, CG10479,
Cht8, MFS10, Dtwd2, CG4199, Abi, CG42381, lncRNA:CR44149, SLIRP2, Syx4, CG33116, Hem, ben, Bet3, CG9498, CG33170, CG7536, Bap60, CG32161, CG3740, sdk, lncRNA:CR42657, CG12299, CG14314, Pgant1, tun,
alpha-Man-Ib, bcd, CG12935, heix, bcn92, CG5805, CG8142, FBgn0086031, Src64B, FBgn0265180, CG3253, CG10165, Nuak, Adck1, mRpL54, CG7208, CG8353, rgn, magu, slv, tty, Dph1, mbc, Polr2J, Tango10,
tst, Lpin, CG5910, CG10237, Plap, dop, hpo, bs, CG8067, asRNA:CR44169, Tusp, CG42382, CG32590, Chro, CG42258, CG13339, sloth2, brun, Cpsf6, CG1907, Cdc16, Alg3, Neb-cGP, CG12895, CG4942,
CG8320, tutl, CG11247, CG5916, Hap40, CG4294, CG33932, CG31550, Daxx, lncRNA:CR43256, Tsp42Eq, Dus3, atos, aru, CG1792, AdamTS-B, GstE13, Zn72D, CG31638, Kah, CG3961, Gcn5, asRNA:CR45682, CG3847, CG42380,
lncRNA:CR43951, Bug22, Prip, CG44001, Glo1, eRF1, Syx17, Piezo, Nf-YA, CHMP2B, CG12643, bic, CG15525, dpr20, CG1523, CG8034, CG8419, CG9215, toc, Exd2, Mic26-27, svr, CG13850, fray, Kal1,
CG6333, stwl, CG33169, Reg-5, NC2alpha, CG6454, CG7328, ERR, Galk, Naxd, D19A, Cnx99A, CG2698, Vps52, CROT, spri, CG15097, Rsbp15, Arglu1, CG10628, LSm1, Rpn5, Grx5, MED17, Top2,
par-6, CG3348, CG13334, CG31224, snoRNA:U49:66Db, Sqor, dhd, MBD-like, hfw, asRNA:CR44031, CG8372, CSN3, zf30C, Sry-delta, Rrp40, Dhc64C, CG16721, CG13631, ND-MNLL, Sfp26Ad, Ndf, RpL3, Pal1, TfIIA-S, CG6833,
GC, CG8249, lncRNA:CR44503, pbl, Pomp, cindr, Cnep1r2, bel, CG15237, sgll, whd, CG43658, Kap3, psq, PAN3, Elp5, Aef1, nord, CG34447, CG32176, Nrx-1, Ac78C, CG31174, P58IPK, Deaf1,
spict, LRP1, CG11089, CG4497, Lmpt, CAP, Boot, lncRNA:CR44810, NSD, CG45089, Lamtor3, Mnat9, eIF1, betaggt-I, CG5292, Ptpa, ND-B17, CG7639, foi, Pfdn6, CG6204, lncRNA:CR45291, CG3744, CG2519, bbg,
CG7183, CG13185, CR45315, CG4496, Tfb5, Cdk4, Dus2, CG4586, EMC4, CG17002, Wdr37, Ctl2, Kmn2, Inx7, GlcAT-S, PlexA, FBgn0259700, Wdr24, Dys, RnrS, usp, Xpd, RpL34a, CG32573, FBgn0040813,
RpL36A, CG13501, rdgA, Fibp, Lipt2, CG7330, CG10600, Taf4, dpa, lncRNA:CR42794, Gnpat, dod, ITP, Acat1, htk, ThrRS, CG1602, PIG-U, CG8531, lncRNA:CR32660, RluA-1, Rap1, CG15771, Ufd4, Pus1,
CG7083, CG14636, CG8892, CG10098, CG9586, CG33995, lncRNA:CR44723, r2d2, lncRNA:CR43963, CG31021, CG10984, crp, bigmax, asRNA:CR45264, Dci, NHP2, CG2211, CG13058, CG4743, jagn, l(3)04053, sp3, amrt, Fbw5, CG13605,
CG2816, Chd1, CG7246, TppII, Slh, VhaM9.7-b, MagR, Nup37, CG34195, Naus, ttv, pyd, PPO3, Bdbt, l(3)psg2, CG17726, Uhg4, Best1, CG42747, SoYb, CG17221, CG9356, snoRNA:Or-CD11b, CG13876, CG4101,
Eogt, ND-MWFE, fws, Ufc1, RanGAP, lncRNA:CR33218, snoRNA:Me18S-C1968, lncRNA:CR44222, ND-ASHI, Polr2H, Dnz1, RasGAP1, melt, asRNA:CR45999, CG4820, Pex11c, RabX1, pre-mod(mdg4)-V, lncRNA:CR44761, Hexo2, CG5098, RhoGAP93B, ScpX, pico, CG8079,
CG11964, CG17385, CG10602, Pex10, Fancm, EMC6, Ldh, CG3009, Rif1, CG11583, CG8389, gce, spoon, fs(2)ltoPP43, Cdk8, tRNA:Met-CAT-1-2, DEF8, Mtap, CG16812, CG17260, p115, CG3632, CG42724, CG1142, Pde6,
CG4049, CG45065, CG3032, Uba2, oaf, CG12379, eEF1gamma, CG17646, PIG-G, PKD, CG10147, MED7, CG42637, CG3163, CG15082, CG17778, Ykt6, CG17816, sti, CG15118, Karybeta3, Atf3, hdm, hrg, Ipk2,
Pngl, milt, CG30373, CG5112, FBgn0051713, snoRNA:Or-CD11c, Mnt, CG12321, PIG-F, Npc2b, mtd, CG7841, CG13921, scat, Ogg1, HP4, CG14440, CG9886, Kpc2, Cyp6a23, CIA30, Gs2, GstO1, tRNA:Gln-TTG-2-1, Nup160,
CG10802, CG18749, CG10467, tyn, Hat1, CG32100, Oatp74D, didum, 140up, asRNA:CR45928, Ino80, pita, chb, ATP6AP2, E23, sky, Glyp, Pex13, wkd, net, Sk2, CG30411, Stt3A, tRNA:His-GTG-1-2, Elp6,
CG7878, Dpit47, MED27, Bem46, CG5953, moody, Msp300, yem, Irbp18, CenG1A, Keap1, mir-282, MTPAP, CG33331, su(w[a]), Cbp20, snoRNA:Me18S-C1096, CG14610, lncRNA:CR45541, CG32856, snoRNA:2R:9445205, tzn, Tsp42Eg, MAPk-Ak2, CG31689,
Spn88Eb, Lipt1, CG11357, CG10738, mir-305, ph-d, RpS3A, Ca-alpha1T, CG10584, Pex11ab, tRNA:Lys-CTT-1-12, chif, wnd, CG42699, pll, Mapmodulin, CG32767, osp, Shark, shop, lncRNA:CR31044, CG15141, CG13896, Reck, tRNA:Trp-CCA-2-2,
CG42671, CG9386, Cyp6a2, RPA1, mAcon1, CG10747, mRpS23, Kdm4B, RpS27, CG7115, CG10694, wrd, FucTB, CG3588, pths, sea, bif, CG8004, Vps33B, THG, Trmt61, snoRNA:Psi28S-2648, Snx27, Trmt6, CG43347,
Elp4, Osi24, ND-24, Galphaq, Ubr3, CG18480, snRNA:U1:95Ca, CG42837, CG9922, Ogdh, 14-3-3zeta, Orct, CG30156, out, CG2614, CG32085, PIG-C, PIG-Q, sls, RpS25, asRNA:CR11538, Df31, IntS11, CG34213, CG4911,
CG10931, asRNA:CR45481, mir-275, CG13933, rdog, Ing5, TAF1C-like, CG12480, CG46339, CG2258, lncRNA:CR45643, CG15431, CG18809, dlp, Gprk2, lncRNA:CR34335, Usp10, CG31869, RpL14, dnc, Nubp2, lmgB, CG17129, TTLL12, CG13097,
ValRS, CG42700, FBgn0266452, HP1b, snoRNA:Or-aca2, RpS28b, RecQ5, Top1, twz, CG2924, snoRNA:Psi28S-1153, CG15111, lncRNA:CR44620, yin, pont, CG18622, Tmx3, Cp190, app, Hsp27, DCTN1-p150, FBgn0026370, Hmt4-20, Idua, Nepl20,
lncRNA:CR44828, CG44569, prod, Tom7, sty, CG3902, Tsp3A, CG32243, CG5815, snRNA:U6:96Ac, lncRNA:CR45660, CG1943, RapGAP1, CG14795, Fsn, CG7632, CG17834, Polr2F, pod1, CG8833, CG4572, CG4615, TH1, larp, Ets96B,
tai, plx, ACOX1, Setd3, CG4829, Spc25, RabGGTa, lncRNA:CR31840, CG4619, Toll-7, asRNA:CR43481, CG31038, CG44838, Gdap2, Tak1, Pgant3, ds, CG5555, sgg, snoRNA:Or-aca5, FBgn0028336, CG11151, asRNA:CR45827, qkr58E-3, Myo95E,
SA1, PolE4, CG9981, Herp, Z600, mal, CG31650, CG42374, Muted, prage, cnn, RpS14b, CG46311, tRNA:Val-CAC-1-1, simj, Fur1, CG4297, mRpS10, snoRNA:Me28S-A1322, Pgm1, lncRNA:CR45010, Faf2, CG7668, Gapdh2, APP-BP1,
amon, l(2)k09848, CG5096, CG7656, CG6962, Rs1, Gpdh1, CG43736, TrxT, lace, CG45064, lncRNA:CR44365, CG10026, rdgC, FBgn0033356, asRNA:CR45008, snf, elgi, CG10383, CG3638, TfIIB, alphaCOP, AP-1mu, Ptpmeg2, CG5846,
Tep3, fok, CG17261, Mon1, Samuel, CG15390, RpL18A, CBP, Gorab, Ype, px, Vha16-5, IntS4, pes, Ns2, armi, mthl5, Arpc4, Lk6, CG8490, CG7785, CG6693, Oatp30B, Sptr, da,
sub, cuff, CG12093, CG7386, CG42512, CkIalpha, emc, CG7601, Tapdelta, CG12024, Poxm, CG4022, snoRNA:Me28S-A982a, CG6225, cnir, puc, Rdh1, MTF-1, ed, l(2)37Bb, lncRNA:CR44651, HERC2, CG4707, CG2100, shep,
Klc, pre-mod(mdg4)-U, Pex14, CG2608, Vha100-2, CG2656, bark, lqfR, swa, Tomosyn, Hr96, GIIIspla2, IntS6, Golgin97, snoRNA:Or-CD11a, tin, Tpi, pds5, FBgn0259705, CG8209, CG12499, Jheh1, aus, CG1662, Patsas,
CG11779, SkpA, Mur2B, jar, Lon, MED16, Ttc19, CG43345, sut1, CG17597, dl, Syx1A, Afti, TBC1d7, CG1316, Mettl5, Traf6, CG2993, U2af50, Dic1, pre-mod(mdg4)-Y, Hsp26, twf, eEF2, asRNA:CR44429,
COX6B, Gmppa, CG2246, spn-A, PolA1, CG32075, MESR4, Rpp14a, pck, Dh31-R, Sf3a2, gukh, CG3699, CG11456, Nopp140, aralar1, CG4592, pre-mod(mdg4)-AE, SelT, mrj, LeuRS-m, corolla, lncRNA:CR43287, IleRS, CG8097,
sqh, CCHa1-R, FBgn0001974, l(1)G0320, Cyp6u1, Sec61alpha, pre-mod(mdg4)-W, rut, CG42245, CG1827, FBgn0264816, Su(P), BCAS2, CG42361, CG1965, ZnT63C, nod, Hmu, CR33222, CG6550, Or9a, aop, CG3625, ATPsynE, faf,
Hacl, Nepl19, eEF1alpha1, e(r), SuUR, mts, CG6966, CG12730, MEP-1, ArgRS, D19B, ctp, CG5776, CG8135, RpS15, Pino, bowl, Fhos, CG2921, Hr38, CG34288, l(2)34Fd, Coq4, pre-mod(mdg4)-E, lncRNA:CR43475,
CG42542, Sur-8, Snx21, Axs, CG4338, bon, CG7394, CG34231, pnut, CG31431, FBgn0035987, Fmo-2, oxt, pre-mod(mdg4)-AB, alien, Ras85D, Mad, lncRNA:CR44331, Tsp5D, CG2200, tRNA:Cys-GCA-1-3, lncRNA:CR45888, CG45101, lncRNA:CR44712, mRpL24,
dysf, Rbf2, Try29F, cold, CG34038, sloth1, CG31368, brwl, Sesn, tamo, chn, Gyc76C, snoRNA:Me18S-A425, Rtca, Unr, shn, Pop2, CG31381, CG45086, snoRNA:Me28S-G2173, snRNA:U4:39B, CG14079, CG13390, Fer1HCH, Ugalt,
Dp, CG11170, Ercc1, CG1227, CG1105, MFS18, CG1647, RpLP0-like, frc, Megf8, CG5013, BckdhA, lmgA, Eip75B, ninaG, CG7369, SLC5A11, Hrd3, Tob, CG1236, CtsB, CG32687, CR43670, CG30010, Atg9,
Tina-1, BOD1, CG31886, CG5758, dikar, Elys, lncRNA:CR45627, CG9662, CG10077, gw, CG7379, InR, lncRNA:CR43650, Vha68-1, RhoGDI, CG7747, lncRNA:CR44619, eIF2Bbeta, PTPMT1, myd, DIP1, CG42681, e(y)2, Doa, l(3)72Dn,
Gas41, RhoGEF4, Rpp20, lncRNA:CR45168, CG34056, Ssl1, CG12118, CG3860, CG5114, Atg18a, tRNA:Leu-TAA-2-1, pdgy, garz, CG8526, lncRNA:CR43144, bys, cana, CG1785, Fem-1, Polr3E, mus301, Pdrg1, CG4887, CG33332, Art3,
Trp1, CG44000, CG34417, ball, CG13994, dup, lncRNA:CR43399, CG10413, PIG-M, sff, velo, Mkk4, sm, CG31957, CG12194, E(z), CG14207, Hs2st, aph-1, dUTPase, CG2930, CG14650, Max, unc-5, CG15784,
CG11695, FBgn0266441, fkh, CG5515, DNaseII, asRNA:CR45908, eIF6, Atg2, DUBAI, RpL24, Ski6, lncRNA:CR43126, Regnase-1, CG4593, Arp5, mei-41, Ada3, Fam92, numb, CG7099, CG31145, dre4, Cht11, PIG-A, RpL26,
lncRNA:flam, yps, GILT2, sds22, tou, CG11263, Helz, Fbxl4, Cds, lin-52, SCOT, CG3434, spidey, Prx4, CG4658, CG15653, vimar, scny, Rpe, snoRNA:2R:9445410, mTor, SCCRO4, Mau2, asRNA:CR43257, sle,
CG6345, CG32982, eIF3c, kel, CG1354, Hnf4, CG3919, snRNP-U1-C, CG13101, PGRP-LB, dsd, conv, CG43163, mRpS2, jing, TRAM, Kank, CG2004, kibra, OtopLa, wake, bgcn, Kpc1, asRNA:CR44892, csw,
CG4042, Act5C, CG43293, CG5131, tRNA:Glu-TTC-1-4, Bulli, CG12986, mi, mRpL23, Treh, Rpn3, Zaf1, CG43901, mrt, CG31922, CG31122, CG12099, HDAC4, SerRS, CG7148, dlg1, Fer2LCH, mgl, Cpsf100, Arl1,
CG32115, POSH, Srg3, rau, CG5746, CG11710, pigs, Ip6k, snoRNA:Psi28S-1175a, tral, fw, Karl, MRP, Atg7, CG2006, nrv1, MYPT-75D, nxf4, Art8, CG8858, RpL4, barc, ifc, CG7987, Tango2,
Srp54, Coq7, Gk1, Eno, CG12106, CG2003, Rack1, Non2, lncRNA:CR43626, CG12877, trr, CG18659, Ppt1, CG12016, Thor, Sarm, lncRNA:CR45212, EndoG, Rbbp5, CG9467, asRNA:CR46082, His2Av, polo, or, CG5973,
CG14434, asRNA:CR44996, CG31789, CG14968, Snap29, snoRNA:185, wtrw, ND-51, elav, GCS2beta, Vlet, Nost, elm, Tpst, CG5335, Dpm2, CG6415, CG15927, Pdhb, CG4558, PRL-1, CG43295, Liprin-beta, Sin1, CG8578,
snoRNA:Psi28S-2949, Mrtf, BBIP1, CG5068, PNPase, Sec6, CG9890, CG9471, CG4860, Pis, TfIIA-L, CG10804, Cht7, Reph, CG11309, sick, CG32808, CG9004, RpS6, CG15701, CG31917, RhoGAP71E, Duox, Mtl, Rtel1,
NK7.1, CG5674, Miro, CG1774, CG18661, FBgn0052226, org-1, Hpf1, Charon, CG8665, mdy, yki, CG33722, CG13531, CG42379, Atpalpha, mbl, CG42526, Pi3K21B, Vps50, Tmem18, CG12910, Mal-A5, orb, CG31808,
Dap160, Hmbs, pre-mod(mdg4)-X, CngA, papi, CG10286, CG10527, CG4927, CG31875, Rlb1, Acsf2, Flo2, ph-p, CG7849, scaRNA:MeU5-C46, SMC6, Tsp42El, CG17896, CG8841, CG1275, Rgl, CG2126, Tim17b1, CG14100, cnc,
Cdk7, fl(2)d, Mer, imd, Rint1, CG42394, CG5535, CG5554, CG18128, CG34348, HSPC300, Uba1, psidin, pre-mod(mdg4)-AD, stc, PolD2, dpr14, mir-4981, Smyd3, RagA-B, Ufsp1, CG3698, CG8360, Ten-a, RhoGAP19D,
GstZ2, puml, Rrp6, Zfrp8, CG10418, Hsc70-5, Dp1, Pih1D1, CAH3, Aptx, fliI, Mppe, CG6928, hppy, IntS9, CG1635, lncRNA:CR45650, CG42233, RpL28, l(3)L1231, CG14965, EloB, ERp44, MESK2, CG14762,
Acbp1, Vinc, Hs3st-A, Moe, CG13807, Fkbp14, inc, FBgn0265191, Pbp95, Mfe2, RpS16, Ranbp21, CG8188, CG9743, Sar1, CG5757, CG15043, CG2321, Acn, Syx16, CG17574, muskelin, Gr32a, CG32267, CG14757,
CG42353, CG13016, CG7950, FBgn0032361, CG34126, CG14441, pkaap, snoRNA:Me18S-A469, ASPP, COX8, NimC4, CG9147, bves, CG9636, CG42360, CG17328, Galphao, CheA56a, skd, TBC1D23, CG5254, wda, coro, Cow, Nelf-E,
RpL23, Srp14, CG42240, CG46309, Gp150, Sptz, Hmg-2, Mcm2, Grip71, CG6927, Mob2, IKKbeta, Nacalpha, lncRNA:CR45668, phr6-4, Vps36, CG34384, loj, Ctf4, nebu, CG3609, ArgRS-m, nej, CG7694, Idh3g,
bbx, Drp1, spas, snoRNA:U49:66Da, CG42588, CG34376, mRpL16, CG1620, pre-mod(mdg4)-C, Phf5a, CG1812, asRNA:CR44512, RpL23A, BubR1, CG12868, P5CDh1, Su(z)12, CG5611, Irp-1A, CG33695, Cap-H2, CG1607, SMC2, cav, grsm,
MED15, Reps, for, CG13919, SamDC, FBgn0037010, Rtnl1, sw, FBgn0259704, Rab40, CG7300, CG17075, CG10435, MICU3, Csl4, HmgZ, nanos, Tsp42Er, CG9706, Gpat4, GlcT, CG15120, CG10338, Smg5, FBgn0053199,
lute, lncRNA:CR44867, Phs, Setx, CG12236, caly, CG9948, lncRNA:CR45444, CG15628, goe, deltaCOP, CG1971, ver, Sema5c, mars, PIG-L, CG11857, Zcchc7, CG12096, trio, Nhe3, Hydr1, CG9522, CG11504, gro,
tth, twin, CG4313, AANATL7, Polr2B, CG3552, CG3437, tRNA:Asp-GTC-1-4, Rbpn-5, Nup98-96, eIF5B, l(2)gd1, CG7737, Usp30, wdb, CG9628, SsRbeta, CG10660, CG9399, JMJD7, CG33792, Ent2, Seipin, Brf, Sirt6,
egl, CG11970, CG13038, fsd, mlt, Hsp83, CG7218, cmet, CG8306, Ids, kud, gb, Btk, Epg5, CG30122, IA-2, CG17294, Rnp4F, Sema1a, tank, JMJD6, Ppcs, AMPdeam, beta4GalNAcTB, CG17982,
CG6428, brm, mRpL41, CG42808, CG4686

Factor: lilli (lilliputian)
